hsa-miR-642b
Homo sapiens, Harmonizome dataset TargetScan Predicted Nonconserved microRNA Targets

Link: http://www.targetscan.org/cgi-bin/targetscan/vert_70/targetscan.cgi?mirg=hsa-miR-642b
Set type: microRNA
Association: target gene-microRNA associations predicted using nonconserved miRNA seed sequences
Measurement: association by computational motif search

Genes (418):
SPPL2A, VPS26B, SUPT20H, ZBTB21, RPE, SYT11, PAK1IP1, AGO4, ARL6, NCOR1, AVIL, HSFX1, ETNPPL, PMS1, LRIG3, NIT2, ARSB, KLHL13, SPESP1, USP25, HSFX2, TMEM116, FLT1, VGLL3, TSPAN12,
BEX4, CCDC144NL, CGGBP1, CXCL3, ZNF287, STK24, CMTM8, EIF2B1, LOC100130451, DRD1, EPGN, MOAP1, IFNA8, ZNF559-ZNF177, MID1IP1, CEP57, KCNT2, AMBN, MXRA5, TMPRSS11BNL, ZNF675, SPTLC3, SLC35F2, CEP43, GULP1,
MCF2, ZNF257, FAM204A, EPPK1, AMHR2, ZNF226, ZNF177, PTGER3, GPR34, SCN3A, ZNF267, ZNF347, ARL2BP, EDDM3A, B3GALT1, C16orf95, FMN1, GAB1, IQGAP1, RAD51B, GLRX5, TNC, CD200R1, GFOD1, ATP8A1,
CDC14A, CDH22, NFYB, EHHADH, ATAD1, CHRAC1, GTPBP10, FEM1C, CCNA2, KISS1R, STAG3L4, TAPT1, TMEM94, H2AP, ING3, ZNF350, CREM, LOXHD1, LANCL2, RNF168, ADORA2B, RASL11B, CYYR1, GPR75, CSMD1,
TNFRSF17, ZNF185, SERINC1, TMEM135, FOXL2NB, LPAR4, GPRASP3, MUS81, RHD, PPM1L, IKZF1, MMP10, DCLRE1A, FZD1, ZNF22, ANKRD1, NUP133, KCTD15, SEMA3D, IDNK, TMOD1, SPRY1, SLC9B1, ESRRB, RABL2B,
PEX19, L3MBTL1, ALDH4A1, MCM6, HELZ, GASK1B, GPATCH2, MCOLN3, ZNF548, RABL2A, MIA2, TLCD3A, NME5, CEACAM6, RNF145, RAB28, G6PC2, DUSP4, MOSMO, USP2, LNX2, PKP4, SPATA13, DCAF17, LANCL3,
RGS7, MAP2K6, ZFR2, LRIG1, ANO5, ATP6V1G1, LEFTY1, LEMD3, FAM107A, TCFL5, GATAD2A, DMAC2L, PTPRG, TNPO3, CTPS2, PRIM1, ASB2, RAB5A, BOD1, IL11, TUBB8, NCBP2, XDH, CD1B, D2HGDH,
P4HA1, ZCCHC8, TRNT1, ZFYVE28, COXFA4, ASCC3, ADGRF4, FBXO22, BMS1, CSTF3, COIL, WDR93, SLC35D4, KLHL14, SLITRK2, SKP1, MPZL1, FAM135B, TBC1D31, C5orf15, TMEM50A, PLCL1, EPB41L4B, SMIM13, DOK5,
MAGEC1, TMEM207, EDN1, WEE1, MAP6, CNKSR2, TBC1D22B, UCK1, RHOT1, MCOLN1, SYN2, KIAA0513, PROX1, FXN, TMEM169, RIT2, EIF2B3, CACNA1G, GLT8D1, UGDH, CNNM3, CARD14, MEGF9, OGDHL, OPRM1,
CATSPERT, CREBL2, SUPT3H, TCF7, MB21D2, SHQ1, SCAI, TUFT1, SYNJ2BP, AGMAT, QPCT, BCLAF1, WIPI2, EMSY, ADGRG2, ATG12, CTSC, SSBP2, COMMD2, STAMBP, COL4A4, C9orf72, TMEM74, YAF2, TFRC,
UQCRQ, HSF2, ZNF343, KRT75, PPM1A, MYOF, TLR3, SLITRK3, POGLUT1, CENPE, PRPF38B, AP1S3, AKAP19, CXCL5, MYRIP, REEP5, POLR2M, SPRR4, RERG, SEMA3C, NIPA1, HCN4, PEPD, AKAIN1, UNKL,
ABHD2, PLCB1, MLH1, JAK3, SCARA5, OTUB2, GCOM1, KLF17, APP, RAB23, FNDC9, BAIAP3, COPS3, FOXK1, TP53BP1, ZNF449, CCK, ADAR, GNAI1, ZMAT1, EXTL2, ANKRD6, POGK, PRKACB, FLVCR1,
TPMT, AGO3, NLRP9, SNX10, ABRA, CD300C, SPAG9, PKP2, WAPL, FBXL22, FOXN2, CASQ1, GNS, FOXF2, LPL, C1QL3, UBQLNL, RIOK2, PLB1, TMEM167B, MTMR7, FNBP1L, ECHDC2, C17orf78, CECR2,
C2orf69, DNAJC18, RFX3, SCD5, SKAP1, POP1, MET, ARHGAP18, RIMKLA, FUNDC1, ADAMTS8, TMPO, CYP8B1, CCDC93, GPR160, TREML4, LIPG, NIPSNAP3B, KMT2A, INA, TGFBI, GCC1, RRP12, DIPK2B, CAND2,
SLC6A19, CLLU1, BBS4, KCNJ8, ZNF268, MPP2, ZCCHC18, RNF103-CHMP3, STX11, PIM2, DPY19L3, PALD1, CHMP3, SFRP4, ZNF706, CFAP65, RB1, CYCS, ANKRD17, RNF11, ARPIN, SPIB, SCLT1, ABI1, UBAP2,
C14orf119, ARSD, NPR3, NBEA, AGT, TP53RK, SPDYE1, MGAT4A, FAM229B, UBE2K, SLCO1C1, ZC3H11A, UPB1, OSBPL8, ZBTB41, CCPG1, PARVA, DYNC1I1, SKA2, FGB, PRPH, SNX33, TRPM8, THAP2, RIGI,
CYBRD1, ZNF649, TCIM, NUDT10, CLASP2, NAAA, ETS1, COPA, BRWD1, TSPAN7, AIMP1, PMM2, RABEP1, JMJD4, CPPED1, OR2W5, CIDEA, TMEM18
